Organism: Homo sapiens
Source: miEAA, NPInter precursor

microRNAs (2):
hsa-mir-196a-2 hsa-mir-98

microRNA set: TTLL4
